AT5G61620 (part 2 of 2)
Arabidopsis thaliana, AGRIS AtRegNet

DAP-seq targets, PMID 27203113, continued:
AT4G04680, AT4G04692, AT4G04730, AT4G04820, AT4G04880, AT4G04957, AT4G04960, AT4G04990, AT4G05053, AT4G05060, AT4G05070, AT4G05071, AT4G05073, AT4G05080, AT4G05095, AT4G05170, AT4G05230, AT4G05400, AT4G05460, AT4G05470, AT4G05475, AT4G05500, AT4G05553, AT4G05580, AT4G05583,
AT4G05584, AT4G05585, AT4G05594, AT4G06491, AT4G06525, AT4G06537, AT4G06547, AT4G06548, AT4G06557, AT4G06566, AT4G06571, AT4G06572, AT4G06594, AT4G06597, AT4G06600, AT4G06603, AT4G06612, AT4G06613, AT4G06614, AT4G06619, AT4G06630, AT4G06632, AT4G06638, AT4G06658, AT4G06660,
AT4G06676, AT4G06700, AT4G06708, AT4G06710, AT4G06716, AT4G06718, AT4G06748, AT4G06750, AT4G06752, AT4G07425, AT4G07454, AT4G07515, AT4G07583, AT4G07790, AT4G07795, AT4G07896, AT4G07915, AT4G07940, AT4G07943, AT4G07950, AT4G08032, AT4G08034, AT4G08036, AT4G08053, AT4G08056,
AT4G08076, AT4G08090, AT4G08091, AT4G08096, AT4G08108, AT4G08110, AT4G08151, AT4G08160, AT4G08262, AT4G08270, AT4G08275, AT4G08310, AT4G08333, AT4G08336, AT4G08340, AT4G08345, AT4G08395, AT4G08406, AT4G08410, AT4G08460, AT4G08485, AT4G08530, AT4G08540, AT4G08640, AT4G08652,
AT4G08670, AT4G08780, AT4G08790, AT4G08800, AT4G08868, AT4G08869, AT4G08872, AT4G08910, AT4G08945, AT4G08949, AT4G08995, AT4G09012, AT4G09070, AT4G09146, AT4G09190, AT4G09420, AT4G09462, AT4G09560, AT4G09587, AT4G09630, AT4G09647, AT4G09649, AT4G09660, AT4G09700, AT4G09710,
AT4G09790, AT4G09875, AT4G09890, AT4G09920, AT4G10080, AT4G10110, AT4G10160, AT4G10190, AT4G10470, AT4G10490, AT4G10500, AT4G10603, AT4G10700, AT4G10780, AT4G10870, AT4G10890, AT4G10950, AT4G11000, AT4G11170, AT4G11180, AT4G11190, AT4G11300, AT4G11310, AT4G11340, AT4G11400,
AT4G11655, AT4G11730, AT4G11750, AT4G11810, AT4G11900, AT4G11950, AT4G11990, AT4G12010, AT4G12050, AT4G12090, AT4G12100, AT4G12260, AT4G12410, AT4G12530, AT4G12600, AT4G12790, AT4G12810, AT4G12950, AT4G12980, AT4G13100, AT4G13245, AT4G13285, AT4G13495, AT4G13575, AT4G13600,
AT4G13620, AT4G13790, AT4G13970, AT4G14103, AT4G14165, AT4G14200, AT4G14270, AT4G14330, AT4G14342, AT4G14358, AT4G14490, AT4G14500, AT4G14615, AT4G14720, AT4G14780, AT4G14815, AT4G14900, AT4G14930, AT4G15000, AT4G15050, AT4G15053, AT4G15270, AT4G15390, AT4G15430, AT4G15470,
AT4G15563, AT4G15630, AT4G15660, AT4G15765, AT4G15975, AT4G16155, AT4G16410, AT4G16444, AT4G16500, AT4G16563, AT4G16630, AT4G16650, AT4G16745, AT4G16840, AT4G16855, AT4G16935, AT4G17000, AT4G17080, AT4G17100, AT4G17140, AT4G17250, AT4G17310, AT4G17430, AT4G17450, AT4G17470,
AT4G17486, AT4G17565, AT4G17740, AT4G17780, AT4G17850, AT4G17860, AT4G17930, AT4G18150, AT4G18260, AT4G18340, AT4G18400, AT4G18425, AT4G18440, AT4G18500, AT4G18905, AT4G18940, AT4G18950, AT4G19050, AT4G19110, AT4G19112, AT4G19180, AT4G19190, AT4G19220, AT4G19239, AT4G19420,
AT4G19460, AT4G19500, AT4G19510, AT4G19580, AT4G19590, AT4G19750, AT4G19760, AT4G19820, AT4G19860, AT4G19940, AT4G20160, AT4G20210, AT4G20250, AT4G20320, AT4G20365, AT4G20810, AT4G20820, AT4G20860, AT4G20970, AT4G21020, AT4G21110, AT4G21360, AT4G21460, AT4G21620, AT4G21630,
AT4G21745, AT4G21902, AT4G21920, AT4G21970, AT4G22020, AT4G22030, AT4G22517, AT4G22520, AT4G22580, AT4G22620, AT4G22750, AT4G22770, AT4G22790, AT4G22810, AT4G22820, AT4G22850, AT4G22960, AT4G23030, AT4G23040, AT4G23110, AT4G23440, AT4G23470, AT4G23590, AT4G23610, AT4G23720,
AT4G23895, AT4G23930, AT4G24050, AT4G24070, AT4G24350, AT4G24370, AT4G24480, AT4G24550, AT4G24710, AT4G24730, AT4G24970, AT4G24973, AT4G24974, AT4G25070, AT4G25170, AT4G25690, AT4G25692, AT4G25940, AT4G26040, AT4G26220, AT4G26240, AT4G26255, AT4G26288, AT4G26350, AT4G26400,
AT4G26540, AT4G26542, AT4G26630, AT4G26770, AT4G26820, AT4G26860, AT4G26880, AT4G26950, AT4G26990, AT4G27130, AT4G27250, AT4G27290, AT4G27340, AT4G27450, AT4G27585, AT4G27700, AT4G28080, AT4G28230, AT4G28360, AT4G28397, AT4G28430, AT4G28775, AT4G28840, AT4G28930, AT4G28990,
AT4G29090, AT4G29103, AT4G29120, AT4G29400, AT4G29654, AT4G29710, AT4G29780, AT4G29890, AT4G29970, AT4G30010, AT4G30040, AT4G30130, AT4G30240, AT4G30410, AT4G30470, AT4G30690, AT4G31040, AT4G31310, AT4G31330, AT4G31355, AT4G31398, AT4G31530, AT4G31620, AT4G32000, AT4G32060,
AT4G32080, AT4G32250, AT4G32272, AT4G32290, AT4G32330, AT4G32480, AT4G32700, AT4G32765, AT4G32820, AT4G32950, AT4G32960, AT4G33100, AT4G33110, AT4G33120, AT4G33130, AT4G33145, AT4G33290, AT4G33355, AT4G33760, AT4G33770, AT4G33930, AT4G33940, AT4G33945, AT4G33960, AT4G33980,
AT4G34220, AT4G34560, AT4G34760, AT4G34770, AT4G34880, AT4G34910, AT4G35120, AT4G35130, AT4G35150, AT4G35670, AT4G35725, AT4G35750, AT4G35850, AT4G35940, AT4G35980, AT4G36090, AT4G36170, AT4G36210, AT4G36230, AT4G36268, AT4G36790, AT4G36791, AT4G36850, AT4G36860, AT4G36980,
AT4G37100, AT4G37220, AT4G37235, AT4G37250, AT4G37380, AT4G37432, AT4G37440, AT4G37510, AT4G37553, AT4G37705, AT4G37850, AT4G37950, AT4G38100, AT4G38120, AT4G38490, AT4G38670, AT4G38690, AT4G38870, AT4G39050, AT4G39380, AT4G39580, AT4G39672, AT4G39675, AT4G39690, AT4G39700,
AT4G39795, AT4G39810, AT4G39838, AT4G39960, AT4G40011, AT5G01110, AT5G01610, AT5G01715, AT5G02000, AT5G02021, AT5G02160, AT5G02440, AT5G02460, AT5G02590, AT5G02650, AT5G02940, AT5G03220, AT5G03310, AT5G03330, AT5G03460, AT5G03545, AT5G03660, AT5G03837, AT5G03900, AT5G04000,
AT5G04010, AT5G04020, AT5G04320, AT5G04460, AT5G04600, AT5G04760, AT5G04920, AT5G04960, AT5G05113, AT5G05210, AT5G05360, AT5G05370, AT5G05965, AT5G06050, AT5G06220, AT5G06278, AT5G06380, AT5G06400, AT5G06490, AT5G06560, AT5G06610, AT5G06634, AT5G06700, AT5G06980, AT5G07170,
AT5G07215, AT5G07260, AT5G07310, AT5G07685, AT5G07770, AT5G07790, AT5G07800, AT5G08110, AT5G08320, AT5G08350, AT5G08390, AT5G08391, AT5G08400, AT5G08520, AT5G08695, AT5G09370, AT5G09445, AT5G09510, AT5G09795, AT5G09850, AT5G10010, AT5G10150, AT5G10320, AT5G10340, AT5G10350,
AT5G10650, AT5G10950, AT5G11027, AT5G11070, AT5G11080, AT5G11460, AT5G11470, AT5G11660, AT5G11710, AT5G11820, AT5G11850, AT5G12060, AT5G12323, AT5G12450, AT5G12880, AT5G12900, AT5G12950, AT5G12960, AT5G13070, AT5G13340, AT5G13560, AT5G13825, AT5G14080, AT5G14110, AT5G14370,
AT5G14460, AT5G14470, AT5G14480, AT5G14510, AT5G14520, AT5G14580, AT5G14850, AT5G14910, AT5G14940, AT5G14990, AT5G15070, AT5G15140, AT5G15220, AT5G15240, AT5G15280, AT5G15320, AT5G15400, AT5G15520, AT5G15700, AT5G16140, AT5G16220, AT5G16330, AT5G16350, AT5G16410, AT5G16500,
AT5G16550, AT5G16567, AT5G16650, AT5G16680, AT5G16720, AT5G16730, AT5G16890, AT5G16960, AT5G17160, AT5G17440, AT5G17500, AT5G17570, AT5G17650, AT5G17960, AT5G18037, AT5G18200, AT5G18320, AT5G18490, AT5G18840, AT5G18940, AT5G19025, AT5G19060, AT5G19090, AT5G19095, AT5G19130,
AT5G19190, AT5G19270, AT5G19340, AT5G19420, AT5G19473, AT5G19480, AT5G19960, AT5G20030, AT5G20090, AT5G20100, AT5G20160, AT5G20225, AT5G20740, AT5G20760, AT5G20780, AT5G20800, AT5G20810, AT5G20860, AT5G20950, AT5G21030, AT5G21060, AT5G21222, AT5G21940, AT5G21970, AT5G22044,
AT5G22090, AT5G22480, AT5G22560, AT5G22700, AT5G22730, AT5G22760, AT5G22930, AT5G22990, AT5G23110, AT5G23212, AT5G23235, AT5G23280, AT5G23610, AT5G23903, AT5G23950, AT5G23955, AT5G23989, AT5G24070, AT5G24205, AT5G24206, AT5G24210, AT5G24260, AT5G24352, AT5G24370, AT5G24480,
AT5G24490, AT5G24570, AT5G24740, AT5G24870, AT5G24890, AT5G25000, AT5G25040, AT5G25200, AT5G25210, AT5G25265, AT5G25270, AT5G25290, AT5G25310, AT5G25400, AT5G25754, AT5G25820, AT5G25840, AT5G25940, AT5G26015, AT5G26114, AT5G26130, AT5G26146, AT5G26220, AT5G26233, AT5G26250,
AT5G26270, AT5G26290, AT5G26320, AT5G26330, AT5G26350, AT5G26620, AT5G26630, AT5G26670, AT5G26673, AT5G26749, AT5G26775, AT5G27035, AT5G27230, AT5G27240, AT5G27345, AT5G27370, AT5G27400, AT5G27490, AT5G27700, AT5G27705, AT5G27730, AT5G27760, AT5G27770, AT5G27790, AT5G27800,
AT5G27850, AT5G27860, AT5G27920, AT5G27967, AT5G28053, AT5G28056, AT5G28060, AT5G28085, AT5G28130, AT5G28143, AT5G28145, AT5G28200, AT5G28237, AT5G28240, AT5G28250, AT5G28260, AT5G28285, AT5G28300, AT5G28405, AT5G28464, AT5G28469, AT5G28491, AT5G28495, AT5G28497, AT5G28524,
AT5G28545, AT5G28560, AT5G28600, AT5G28605, AT5G28620, AT5G28641, AT5G28720, AT5G28730, AT5G28765, AT5G28892, AT5G28916, AT5G28927, AT5G28929, AT5G28935, AT5G28937, AT5G28940, AT5G28970, AT5G29031, AT5G29560, AT5G29577, AT5G29602, AT5G30721, AT5G31122, AT5G31511, AT5G31685,
AT5G31702, AT5G31804, AT5G31821, AT5G31932, AT5G32022, AT5G32089, AT5G32112, AT5G32616, AT5G32619, AT5G32628, AT5G32690, AT5G32825, AT5G32950, AT5G33070, AT5G33075, AT5G33175, AT5G33257, AT5G33306, AT5G33380, AT5G33382, AT5G33398, AT5G33415, AT5G33420, AT5G34728, AT5G34820,
AT5G34828, AT5G34833, AT5G34835, AT5G34839, AT5G34848, AT5G34854, AT5G34857, AT5G34861, AT5G34868, AT5G34870, AT5G34882, AT5G34925, AT5G35076, AT5G35111, AT5G35120, AT5G35180, AT5G35240, AT5G35280, AT5G35320, AT5G35341, AT5G35344, AT5G35356, AT5G35405, AT5G35416, AT5G35425,
AT5G35430, AT5G35470, AT5G35480, AT5G35495, AT5G35526, AT5G35555, AT5G35560, AT5G35580, AT5G35605, AT5G35607, AT5G35610, AT5G35680, AT5G35688, AT5G35725, AT5G35730, AT5G35775, AT5G35800, AT5G35805, AT5G35810, AT5G35860, AT5G35910, AT5G35914, AT5G35930, AT5G36015, AT5G36226,
AT5G36296, AT5G36300, AT5G36930, AT5G37120, AT5G37125, AT5G37170, AT5G37352, AT5G37360, AT5G37380, AT5G37476, AT5G37478, AT5G37480, AT5G37520, AT5G37550, AT5G37560, AT5G37732, AT5G37790, AT5G37940, AT5G37980, AT5G38130, AT5G38212, AT5G38290, AT5G38300, AT5G38314, AT5G38365,
AT5G38386, AT5G38393, AT5G38400, AT5G38440, AT5G38595, AT5G38610, AT5G38690, AT5G38710, AT5G38720, AT5G38830, AT5G38850, AT5G38940, AT5G38950, AT5G39010, AT5G39080, AT5G39120, AT5G39205, AT5G39245, AT5G39410, AT5G39493, AT5G39532, AT5G39533, AT5G39630, AT5G39770, AT5G39890,
AT5G39960, AT5G39995, AT5G40060, AT5G40130, AT5G40290, AT5G40348, AT5G40460, AT5G40490, AT5G40630, AT5G40830, AT5G40880, AT5G40910, AT5G41170, AT5G41320, AT5G41400, AT5G41640, AT5G41670, AT5G41690, AT5G41750, AT5G41755, AT5G41765, AT5G41810, AT5G41835, AT5G42010, AT5G42170,
AT5G42190, AT5G42203, AT5G42250, AT5G42280, AT5G42320, AT5G42460, AT5G42470, AT5G42490, AT5G42530, AT5G42567, AT5G42620, AT5G42660, AT5G42690, AT5G42910, AT5G42930, AT5G43100, AT5G43520, AT5G43535, AT5G43740, AT5G43830, AT5G44000, AT5G44040, AT5G44080, AT5G44150, AT5G44255,
AT5G44260, AT5G44390, AT5G44418, AT5G44450, AT5G44575, AT5G44582, AT5G44585, AT5G44600, AT5G44660, AT5G44690, AT5G44820, AT5G44830, AT5G44894, AT5G45095, AT5G45113, AT5G45220, AT5G45276, AT5G45290, AT5G45350, AT5G45500, AT5G45520, AT5G45660, AT5G45960, AT5G45973, AT5G45990,
AT5G46010, AT5G46040, AT5G46070, AT5G46080, AT5G46160, AT5G46295, AT5G46430, AT5G46500, AT5G46530, AT5G46560, AT5G46600, AT5G46680, AT5G46720, AT5G46730, AT5G46770, AT5G46840, AT5G46910, AT5G47020, AT5G47030, AT5G47090, AT5G47260, AT5G47360, AT5G47380, AT5G47390, AT5G47400,
AT5G47480, AT5G47860, AT5G47900, AT5G47940, AT5G47950, AT5G48110, AT5G48240, AT5G48320, AT5G48340, AT5G48412, AT5G48490, AT5G48500, AT5G48570, AT5G48590, AT5G48605, AT5G48650, AT5G48700, AT5G48760, AT5G48780, AT5G48790, AT5G48860, AT5G48900, AT5G48970, AT5G49120, AT5G49130,
AT5G49140, AT5G49320, AT5G49370, AT5G49435, AT5G49440, AT5G49448, AT5G49525, AT5G49600, AT5G49640, AT5G49790, AT5G50010, AT5G50011, AT5G50012, AT5G50050, AT5G50060, AT5G50115, AT5G50150, AT5G50310, AT5G50340, AT5G50370, AT5G50450, AT5G50500, AT5G50760, AT5G50860, AT5G50915,
AT5G51030, AT5G51055, AT5G51080, AT5G51105, AT5G51190, AT5G51220, AT5G51320, AT5G51390, AT5G51580, AT5G51590, AT5G51680, AT5G51790, AT5G51795, AT5G51830, AT5G51910, AT5G51970, AT5G52010, AT5G52020, AT5G52050, AT5G52070, AT5G52130, AT5G52160, AT5G52272, AT5G52605, AT5G52700,
AT5G52780, AT5G52815, AT5G52880, AT5G52901, AT5G52990, AT5G53140, AT5G53205, AT5G53330, AT5G53380, AT5G53440, AT5G53500, AT5G53540, AT5G53570, AT5G53592, AT5G53635, AT5G53720, AT5G53780, AT5G53790, AT5G53820, AT5G53840, AT5G54030, AT5G54148, AT5G54350, AT5G54530, AT5G54540,
AT5G54569, AT5G54585, AT5G54790, AT5G54880, AT5G54940, AT5G55050, AT5G55132, AT5G55520, AT5G55640, AT5G55650, AT5G55660, AT5G55690, AT5G55830, AT5G55855, AT5G55900, AT5G55970, AT5G56040, AT5G56050, AT5G56075, AT5G56100, AT5G56200, AT5G56240, AT5G56325, AT5G56350, AT5G56400,
AT5G56430, AT5G56460, AT5G56850, AT5G56865, AT5G56880, AT5G56890, AT5G56920, AT5G56980, AT5G57123, AT5G57150, AT5G57170, AT5G57181, AT5G57400, AT5G57510, AT5G57580, AT5G57655, AT5G57710, AT5G57770, AT5G57840, AT5G57960, AT5G58330, AT5G58390, AT5G58720, AT5G58787, AT5G59105,
AT5G59330, AT5G59360, AT5G59410, AT5G59490, AT5G59700, AT5G59945, AT5G59960, AT5G59990, AT5G60050, AT5G60130, AT5G60140, AT5G60530, AT5G60570, AT5G60580, AT5G60680, AT5G60700, AT5G60710, AT5G60720, AT5G60760, AT5G60800, AT5G60940, AT5G60978, AT5G61100, AT5G61445, AT5G61490,
AT5G61560, AT5G61590, AT5G61620, AT5G61630, AT5G61820, AT5G61950, AT5G62065, AT5G62280, AT5G62340, AT5G62440, AT5G62560, AT5G62570, AT5G62576, AT5G62610, AT5G62627, AT5G62750, AT5G62780, AT5G62820, AT5G63065, AT5G63070, AT5G63168, AT5G63220, AT5G63250, AT5G63490, AT5G63500,
AT5G63520, AT5G63640, AT5G63740, AT5G63940, AT5G64100, AT5G64110, AT5G64250, AT5G64341, AT5G64342, AT5G64343, AT5G64395, AT5G64401, AT5G64450, AT5G64550, AT5G64552, AT5G64685, AT5G64910, AT5G65030, AT5G65130, AT5G65166, AT5G65207, AT5G65370, AT5G65480, AT5G65615, AT5G65660,
AT5G65850, AT5G65860, AT5G65900, AT5G66053, AT5G66290, AT5G66470, AT5G66540, AT5G66590, AT5G66675, AT5G66770, AT5G66790, AT5G67340, AT5G67390, AT5G67411, AT5MAT, ATB' ALPHA, ATB' DELTA, ATCAD4, ATCHR12, ATCOAE, ATCRT1, ATCSLA15, ATCTH, ATE1, ATERDJ2A,
ATERDJ3B, ATG13, ATG8B, ATG8E, ATG8F, ATG8H, ATGA2OX1, ATHM3, ATHSRP54A, ATI2, AtIPCS2, ATK3, ATK4, ATL15, ATL2, ATL5, ATL8, ATL9, ATM, ATM2, ATMAP65-6, ATMDAR2, ATMIN7, ATML1, ATOEP16-2,
ATPD, ATPMEPCRC, AtPOT1b, ATRER1C1, ATS1, ATS2, ATS3, ATSAC1, ATSDI1, AtSec20, AtSPO22, ATSRL1, ATTPS6, ATXR6, ATXRCC1, AUF2, AUR2, AUR3, AUX1, AVA-P2, AVP1, AXR4, BAS1, BASS2, BBD1,
BBX18, BBX27, BBX28, BBX29, BCA6, BEE2, BFN1, BGAL1, BGAL10, BGAL2, BGAL4, BGAL5, BGAL7, BGAL8, BGLU1, BGLU16, BGLU17, BGLU19, BGLU21, BGLU22, BGLU28, BGLU31, BGLU32, BGLU45, BGLU6,
BGLU8, BHLH101, BHLH32, bHLH38, BHLH92, BIN4, BIP1, BIP2, BIR6, BKI1, BLH5, BLH6, BLT, BMY3, BNQ2, BON2, BON3, BRC1, BRCC36A, BRG1, BRG2, BRI1, BRS1, BS1, BSK11,
BSK2, BSK8, BSM, BST1, BSU1, BT2, BT4, BT5, BTF3, BUB3.1, BUD2, BUG22, BXL1, bZIP, bZIP1, BZIP25, bZIP3, BZIP49, bZIP58, BZIP61, BZO1, BZO2H3, C/VIF1, C4H, CA1,
CA2, CAB1, CAB2, CAC1, CAC2, CAF1, CAMBP25, Cand6, CAO, CARA, CASP, CAT1, CAT3, CAT6, CAX1, CAX2, CB5-B, CB5-E, CBF1, CBF2, CBL9, CBP20, CcdA, CCL, CCP2,
CCR1, CCT, CDC48, CDC6, CDF1, CDF2, CDF3, CDKB2;2, CDPK19, CDT1A, CER4, CES, CFM2, CGA1, CHI, CHL, CHR34, CHR5, CHX15, CHX17, CHX6B, CHX9, CIA2, CIB1, CID11,
CID3, CID5, CID9, CIL, CINV2, CIP8, CIPK13, CIPK16, CIPK17, CIPK20, CIPK21, CIPK23, CIPK25, CIPK5, CIPK9, CJD1, CKI1, CKL13, CKL2, ckl4, CKX2, CKX5, CKX7, CLC-A, CLC-B,
CLC-C, CLC-E, CLE1, CLE12, CLE19, CLE2, CLE40, CLE44, CLE45, CLE7, CLL2, CLPP3, CLS, CLV3, CML30, CNGC9, COL5, COR27, COX6B, CP1, CP12-2, CP33, CPD, CPK14, CPK16,
CPK27, CPK31, CPK32, CPK7, CPN10, CPN20, CPN60B, CPSF100, CPZ, CR88, CRF1, CRF2, CRF9, CRK25, CRK28, CRK3, CRK42, CRK7, CRLK1, CRR7, CRU3, CRY1, CRY2, CSD2, CSI1,
CSLA11, CSLB02, CSLB06, CSLC04, CSLD4, CSLG1, CSLG3, CSN5A, CSN6A, CSTF77, CSY1, CSY2, CTC1, CTF7, CUL1, CVP2, CW9, CWINV2, cwINV4, CXE17, CXE20, CXXS2, CYCA1;1, CYCA3;1, CYCA3;2,
CYCA3;4, CYCD1;1, CYCD3;1, CYCD4;1, CYCD4;2, CYCH;1, CYCP4;1, CYCT1;3, CYP38, CYP51G1, CYP51G2, CYP702A1, CYP705A1, CYP705A13, CYP705A32, CYP705A4, CYP706A5, CYP706A6, CYP707A1, CYP707A3, CYP708A2, CYP71, CYP716A2, CYP718, CYP71A23,
CYP71B12, CYP71B16, CYP71B2, CYP71B20, CYP71B21, CYP71B25, CYP71B27, CYP71B38, CYP71B9, CYP724A1, CYP72A8, CYP76C6, CYP78A5, CYP78A6, CYP78A9, CYP79A2, CYP79B3, CYP79F1, CYP81D6, CYP81F4, CYP87A2, CYP89A3, CYP89A6, CYP90D1, CYP94C1,
CYP94D1, CYP94D2, CYP96A8, CYP97A3, CYTC-1, CZF1, D2HGDH, DA1, DAA1, DAF1, DAG1, DAG2, DAU2, DAZ1, DCL4, DD18, DDB1A, DDB1B, DEAR2, DEG10, DEG15, DEK1, DEL2, DER2.1, DER2.2,
DES-1-LIKE, DET1, DFL1, DGR2, DHNAT1, DIM1A, DIN10, DIN11, DIN2, DIN4, DIN9, DIP2, DIS2, DiT2.2, DJ1C, DJ1F, DL3, DML2, DMT2, DOF2, DOF4.7, DOX1, DRH1, DRM2, DRP3A,
DUF6, DUF8, DWF4, E1 ALPHA, E12A11, EB1B, EBS3, ECI1, ECIP1, ECP63, ECS1, ECT2, ECT8, EDA12, EDA16, EDA35, EDA40, EDE1, EDS1, EGL3, EHD1, EHD2, EID1, EIF2, EIF2 GAMMA,
EIL3, EIN3, ELF3, ELF4-L4, ELO1, ELP, EM1, EMB1135, emb1138, emb1211, emb1273, emb1345, emb1507, emb1692, EMB1865, EMB2001, EMB2261, EMB2279, emb2394, emb2410, EMB2730, emb2737, emb2746, EMB2756, EMB2761,
EMB2770, EMB2771, EMB2775, EMB2777, EMB2788, EMB2820, EMB3011, EMB3012, EMB3108, EMB3111, EMB3120, EMB3142, EMF1, EML1, ENDO5, ENODL13, ENODL18, ENP, ENT6, ERD14, ERD15, ERD4, ERDL6, ERF-1, ERF5,
ERF71, ERF73, ESL1, ETFBETA, ETR1, EXL3, EXL5, EXO70D2, EXO70D3, EXO70E1, EXO70G2, EXO70H5, EXPA15, EXPA2, EXPA22, EXPA23, EXPA5, EXT3, EXT4, FAB1C, FAC1, FAD5, FAF2, FAO3, FAR1,
FAS1, FBA4, FBA5, FBA6, FBA7, FBS2, FBS4, FBW2, FC2, FED A, FEZ, FH4, FHL, FIB2, FIE, FIP1, FIP2, FKBP13, FLA16, FLA7, FLN1, FLS5, FMO GS-OX1, FOLK, FPF1,
FQR1, FRO1, FRO4, FRO5, FRO6, FRO7, FSD1, FT, FT1, FTRA2, FTSH1, FTSH12, ftsh4, FUR1, FUS3, FUS9, FUT10, FUT11, FUT2, FVE, FYD, FYPP1, G1, G6PD1, GA1,
GA2, GA20OX1, GA20OX3, GA20OX4, GA20OX5, GA2OX2, GA2OX4, GA3OX3, GAD3, GAE6, GALS1, GALS3, GAMMA CA1, GAMT2, GAPA, GAPA-2, GAPC1, GAT1_2.1, GATA10, GATA12, GATA14, GATA19, GATA29, GATA3, GATA4,
GATA5, GATA7, GATB, GATL3, GATL6, GB1, GBF1, GBF2, GBF4, GC6, GCL2, GCR1, GDAP1, GDC1, GDPD3, GDU5, GER3, GEX2, GFA2, GGP3, GGPS1, GGPS2, GGR, GGT3, GH9A1,
GH9B16, GH9B17, GH9C3, GHS1, GID1C, GIK, GL2, GlcNAc1pUT1, GLDH, GLL22, GLP5, GLT1, GLTP1, GLTP3, GLU1, GLYI4, GLYI7, GLYR2, GME, GN, GNL2, GolS10, GolS5, GONST4, GP ALPHA 1,
GPAT1, GPAT3, GPAT6, GPDHC1, GPK1, GPRI1, GPX1, GRF11, GRF2, GRF3, GRF6, GRIK1, GRL, GRP-3, GRP3S, GRP5, GRP7, GSL05, GSL09, GSL12, GSR2, GSTF5, GSTU10, GSTU16, GSTU21,
GSTU5, GT-1, GT13, GTA2, GTR1, GUS1, GXM3, GYRB2, HA4, HAF2, HAI2, HAK5, HAL3A, HAOX1, HAP2, HAT14, HAT2, HAT3, HB-12, HB-2, HB1, HB17, HB21, HB22, HB23,
HB26, HB30, HB31, HB33, HB34, HB40, HB5, HB53, HB6, HBI1, HCF164, HCF243, HCS1, HCS2, HDG11, HDG3, HDS, HEI10, HEME2, HEXO3, HFR1, HINT 2, HIP1, HIPP21, HIPP22,
HIT1, HK1, HK2, HL, HMA2, HMA3, HMG1, HMGS, HMT3, HO4, HOL1, HOL2, Hop1, HR3, HR4, HSC70-1, HSFA1E, HSFA6A, HSFA6B, HSFB2A, HSFB3, HSL1, HSL2, HSP17.4, Hsp89.1,
HSPRO2, HT1, HTA6, HTA7, HUB1, HVA22C, HVA22E, HVA22J, HWI1, HWS, HXK1, HXK2, HYD1, IAA1, IAA11, IAA14, IAA2, IAA28, IAA7, IAA8, IAGLU, IAMT1, IBR3, IBR5, ICK3,
ICK6, ICL, ICU2, IDD14, IDD2, IDD4, IGMT2, IGMT3, ILL6, ILR2, IMPA-2, IMPA-4, INT1, INT4, INV-E, IP5PII, IPP1, IPS1, IPT2, iqd2, iqd21, IQD25, IQD28, IRE1-1, IREG2,
IRX3, IVD, J11, J3, J8, JAG, JAZ4, JR1, KAB1, KAPP, KAT3, KAT5, KCO6, KCR1, KCS12, KCS16, KCS5, KDR, KELP, KNAT6, KOR2, KRP2, KT1, KUF1, KUP10,
KUP6, LAC1, LAC14, LACS1, LACS2, LACS4, LACS6, LAF1, LAP1, LAP5, LARP1a, LARP6a, LAS, LAS1, LBD15, LBD18, LBD26, LBD27, LBD29, LBD38, LBD39, LBD41, LBD7, LBD9, LBO1,
LCR13, LCR20, LCR21, LCR25, LCR3, LCR30, LCR37, LCR41, LCR44, LCR50, LCR52, LCR56, LCR60, LCR73, LCR9, LDL3, LEA, LEJ1, LETM1, LFY, LGT8, LHCA2, LHCA3, LHCA4, LHCB2.1,
LHCB2.2, LHCB3, LHCB4.1, LHCB4.2, LHCB4.3, LHCB5, LHT1, LigB, LIN2, LINC3, LIP1, LOG1, LOG2, LOG6, LOG7, LOH2, LOL1, LON1, LON2, LON4, LOS1, LOX1, LOX3, LOX5, LP1,
LPAT2, LpxB, LpxD1, LpxD2, LQY1, LRL1, LRS1, LSD1, LSM8, LST8-1, LTI78, LTP, LTP5, LTP6, LTPG2, LUP1, LUP5, LysoPL2, MAA3, MAD1, MAF3, MAG1, MAKR3, MAP3KA, MAP65-5,
MAP65-8, MAP70-1, MAP70-4, MAP70-5, MAPKKK13, MAPKKK14, MAPKKK16, MAT3, MAX2, MC8, MCM3, MCM4, MCM5, MEB1, MED19A, MEE13, MEE14, MEE23, MEE27, MEE3, MEE51, MEE56, MEE62, MEE8, MEF21,
MEF22, MEI1, MEMB11, MEO, MES11, MES3, MES8, Mfl1, MGL, MGP, MGP2, MGP3, MGT5, MHX, MIOX2, MIOX4, MIR157b, MIR161, MIR164b, MIR168a, MIR169b, MIR319b, MIR319c, MIR396a, MIR397a,
MIR399a, MIR400, MIR404, MIR405a, MIR417, MIR418, MIR447a, MIR773a, MIR774a, MIR776, MIR825, MIR827, MIR836, MIR841a, MIR845a, MIR852, MIR861, MIR863, MIR865, MIR867, MIR869, MIRO2, MIRO3, MK, MKK3,
MKK9, ML3, ML4, MLO14, MLO2, MLO3, MLO9, MLP31, MLP43, MLS, MMT, MMZ3, MOM, MPK14, MPK16, MPK17, MPK18, MPK19, MPK20, MPK6, MPK7, MRH6, MRL7, MRU1, MSI3,
MSR1, MSR2, MSRA5, MSRB3, MSRB5, MST1, MT1C, MTHFR1, mtLPD1, MTM2, MTO1, MUG4, MUG6, MUG7, MUS81, MYA1, MYA2, MYB108, MYB109, MYB110, MYB114, MYB115, MYB116, MYB17, MYB19,
MYB21, MYB22, MYB24, MYB25, MYB26, MYB27, MYB3, MYB305, MYB4, MYB49, MYB4R1, MYB5, MYB52, MYB53, MYB55, MYB56, MYB59, MYB6, MYB61, MYB64, MYB68, MYB70, MYB76, MYB78, MYB79,
MYB81, MYB84, MYB86, MYB87, MYB92, MYB95, MYB99, MYBL2, MYC4, NAC001, NAC007, NAC015, NAC019, NAC028, NAC038, NAC046, NAC047, NAC049, NAC052, NAC061, NAC065, NAC069, NAC074, NAC076, NAC080,
NAC088, NAC089, NAC093, NAC095, NAC1, NAC13, NAC3, NADK2, NAF1, NAGK, NAI1, NAM, NAMT1, NAP, NAP1;3, NCED2, NDA2, NdhT, NdhU, NDT1, NEK2, NF-YA2, NF-YA5, NF-YA6, NF-YA8,
NF-YB10, NF-YB3, NF-YC4, NF-YC6, NF-YC7, NFD1, NFD2, NFS1, NFXL2, NGA3, NHD1, NHL1, NHL12, NHL2, NHO1, NIA1, NIC1, NIK3, NIP1;2, NIP2, NIP3;1, NIP4;2, NIP5;1, NIT1, NIT2,
NIT3, NLM1, NodGS, NOF1, NOI, NOV, NPG1, NPL41, NPQ6, NPR1, NPR4, NPSN13, NPU, NRAMP1, NRP1, NRPB1, NRPB3, NRPB7, NRT1.1, NRT1.5, NRT1.8, NRT2.3, NSH3, NSP1, NTF2A,
NTL8, NTMC2T6.2, NTT, NUA, NUDT11, NUDT17, NUDT21, NUDT24, NUDT4, NUDT5, NUDT7, NUDX15, NYC1, OBP1, OCP3, OEP16-1, OEP7, OFP15, OFP3, OFP9, OLEO3, OLI2, ORA47, ORP2A, ORP3C,
OST1, OVA6, OVA9, OXA1, OXA1L, OXS2, OXS3, OZF1, OZF2, p24beta2, P5CS1, PAC1, PAD3, PAE1, PAH1, PAI3, PAL3, PAL4, PAO1, PAO4, PAP1, PAP10, PAP14, PAP3, PAP85,
PAR1, PARP2, PAS1, PAS2, PAT2, PATL1, PBP1, PCK2, PCME, PCR1, pde191, PDE312, PDE327, PDE334, PDE337, PDF1.4, PDF2, PDF2.1, PDIL5-3, PDK, PEL3, PER4, PERK13, PERK15, PERK2,
PERK7, PES1, PEX19-2, PFA-DSP2, PFA-DSP3, PFA-DSP4, PFD6, PFK5, PFK6, PFK7, PFL, PG2, PGAZAT, PGK, PGL1, PGM2, PGM3, PGPS2, PHB3, PHE1, PHF1, PHO1;H1, PHS1, PHT1;9, PHT3;1,
PHT4;6, PHYC, PHYLLO, PID2, PIF4, PIN6, PIP2;4, PIP2;5, PIP2A, PIRL5, PIRL9, PIS2, PKS1, PKS4, PKT3, PLAT3, PLDALPHA1, PLDDELTA, PLDP1, PLDP2, PLP4, PLP6, PLP8, PLPB, PLS,
PLT1, PLT2, PMAT1, PME5, PMEI1, PMEI5, PMEPCRA, PMT2, PMT5, PMT6, PNC2, PNG1, PnsB4, PnsB5, PnsL1, POK, PORA, PORB, PP2-A11, PP2-A12, PP2-A13, PP2-A14, PP2A, PP2AA3, PP2C74,
PP2CA, PPa3, PPa4, PPC1, PPC2, PPCK1, PR1, PRA1.C, PRA1.F4, PREP1, PRH75, PRHA, PRK, PRK2A, PRMT4A, PRP40A, PRR5, PRT1, PRT6, PRX52, PRXR1, PSAD-1, PSAH-1, PSAL, PSAN,
PSAT1, PSB27, PSBQ-2, PSBTN, PSBW, PSBX, PSD, PSD2, PSF1, PSK4, PSK5, PSKR2, PSRP2, PSRP5, PSRP6, PTAC13, PTAC6, PTB3, PTL, PTR2, PTR3, PTR5, PTR6, PUB15, PUB18,
PUB22, PUB24, PUB26, PUB8, PUM11, PUM12, PUM15, PUM19, PUM24, PUM4, PUM9, PUP1, PUP18, PUP2, PUP3, PUX2, PWD, PXMT1, PYK10, PYL10, PYL7, QSOX1, QUA3, RAB18, RAB7A,
RABA4C, RABA4E, RABB1C, RABG3A, RABG3E, RABH1e, RAD52-2, RALFL12, RALFL18, RALFL5, RAN4, RAP, RAP2.10, RAP2.2, RAP2.6, RAP2.7, RAV1, RAV2, RBCS2B, RBCS3B, RbcX1, RBL, RBL1, RBOH F, RBOHD,
RBP1, RBR1, RCA, RCAR1, RCAR3, RCI2A, RD19, RD20, RD21A, RD21B, RE2, RECA2, REF6, REN1, RGE1, RGP2, RGTB2, RHA3B, RHD2, RHF2A, RHS8, RIC10, RIE1, RIK, RIPK,
RK3, RKD1, RL2, RLK902, RLM3, RLP1, RLP27, RLP4, RLP5, RLP51, RLP56, RLT2, RMA1, RMA2, RMA3, RMI1, RNEE/G, RNL, RNS2, ROC1, ROC2, ROC7, ROD1, ROF1, ROP2,
ROPGEF11, RP1, RPA2, RPA32B, RPI2, RPL15, RPL24, RPP4, RPP5, RPS19, RPS5B, RR12, RR17, RR21, RR24, RR3, RRTF1, RSH2, RSL2, RSU1, RSZ21, RTFL10, RTFL12, RTFL14, RTFL21,
RTFL8, RTL1, RUB3, RUG3, RUS2, RVE1, RWA4, RXW8, SAB, SAC3B, SAC51, SADHU1-2, SADHU3-1, SADHU5-2, SAG20, SAG21, SAM-2, SAMC2, SAMTL, SAR1, SAR2, SARD1, SARK, SBH1, SBH2,
SBP1, SBP3, SBT1.3, SCAMP3, SCAR2, SCC3, SCL1, SCL8, SCO1, SCPL12, SCPL13, SCPL27, scpl30, scpl31, SCPL32, scpl44, SCPL45, scpl46, scpl6, SCR, SCRL16, SCRL20, SCRL21, SCRL28, SCRL3,
SCRL5, SD2-5, SDC, SDE3, SDF2, SDG16, SDG2, SDG37, SDG4, SDH7, SDHAF2, SEC1A, SEC1B, SEC5B, SECE1, SEH, SEN1, SEOR1, SEP2, SEP4, SERAT2;1, SERK4, SERPIN1, SESA1, SESA5,
SEU, SFP1, SFP2, SFR2, SGT1A, SHA1, SHM2, SHM4, SHM7, SIG2, SIM, SIP1, SIP2, SIP3, SIR, SK18, SK2, SK3, SK41, SKIP1, SKL1, sks17, sks4, sks5, SKS6,
sks7, sks8, SLD1, SLO2, SLT1, SLY2, SMC2, SMC5, SmD3, SMG7, SMO1-1, SMP1, SNAP33, SNF7.2, SNG1, SNL3, SNL4, SNM1, SNRK2-8, SNRK2.1, SNRK2.10, SNRK2.9, SNX1, SOS1, SOS3,
SOS4, SOT16, SOT18, SOUL-1, SP1L4, SPDS3, SPK1, SPL12, SPP1, SPR1, SPT, SPX1, SQE6, SR1, SRP2, SRS2, SRS3, SSE1, SSP, SSR16, STI, STIPL1, STM, STOP1, STP1,
STP11, STP14, STP2, STP4, STP6, STP9, STS, STT3A, STY17, STZ, SUC2, SUC6, SUC7, SUC9, SUFE2, SULTR1;1, SULTR2;1, SULTR3;4, SULTR3;5, SULTR4;1, SUO, SUR1, SUS1, SUVH1, SUVH5,
SUVH7, SUVH9, SUVR5, SVB, SWEET10, SWEET3, SWEET8, SWEET9, SWEETIE, SWP, SYP112, SYP131, SYP132, TAF5, TAFII15, TAFII59, TAP46, TAR1, TAS1B, TAS1C, TBL10, TBL12, TBL14, TBL20, TBL23,
TBL26, TBL4, TBL43, TBL5, TBL7, TBP1, TCH4, TCL2, TCP12, TCP16, TCP5, TCP8, TDP1, TDT, TEJ, TEM1, TES, TET15, TET8, TFL2, TGA1, TGA3, TGA6, TGA7, TGA9,
TGG2, TH7, TH8, THAS1, THY-1, TI1, TIL2, TIM44-2, TIM9, TLL1, TLP1, TLP2, TLP7, TLP8, TLP9, TMT1, TMT2, TO2, TOC1, TOM20-1, TOM2A, TOM3, TOP1ALPHA, TOPP4, TPL,
TPP, TPPD, TPR12, TPR16, TPR6, TPR7, TPS04, TPS1, TPS10, TPS11, TPS12, TPS13, TPS21, TPS7, TPS8, TPS9, TPX1, TRFL1, TRFL10, TRM10, TRM25, TRN2, TRP1, TSBtype2, TSD2,
TT10, TT2, TT4, TTG1, TTL2, TTL3, TTN1, TTN5, TTN7, TUA3, TUA4, TUA5, TUB1, TUB2, Tudor1, TXND9, TZP, U1A, U4.2, U6-29, UBC10, UBC19, UBC28, UBC36, UBC5,
UBC6, UBC8, UBL5, UBP1, UBP13, UBP16, UBP2, UBP22, UBP5, UBP6, UBQ1, UBQ10, UBQ12, UCL1, UCNL, UEV1D-4, UGD1, UGE1, UGE2, UGE3, UGP2, UGP3, UGT72E3, UGT73D1, UGT74D1,
UGT76C2, UGT76E2, UGT78D2, UGT85A1, UGT85A3, UK/UPRT1, UMAMIT10, UMAMIT13, UMAMIT17, UMAMIT19, UMAMIT30, UMAMIT34, UMAMIT35, UMAMIT41, UMAMIT42, UMAMIT44, UMAMIT45, UMAMIT46, UMAMIT47, UMAMIT8, UND, UNE14, UNE4, UPB1, UPI,
UPL5, UPS1, UPS2, UTR1, UTR2, UTR6, UVH3, UVR8, VAG2, VAMP713, VAMP728, VCS, VEL1, VEL2, VIN3, VLN1, VOZ2, VPS2.2, VPS24.1, VPS26A, VRN5, WAV2, WAVH1, WCRKC1, WDR5b,
WES1, WHY3, WIH1, WIH2, WIH3, WIN1, WNK10, WNK7, WNK9, WOL, WOX2, WOX7, WOX8, WPP1, WPP2, WRI4, WRKY12, WRKY17, WRKY19, WRKY21, WRKY22, WRKY24, WRKY31, WRKY38, WRKY39,
WRKY40, WRKY42, WRKY61, WRKY62, WRKY70, WRKY75, WSIP2, WTF9, XBAT31, XBAT35, XEG113, XERICO, XIE, XIF, XIG, XIK, XIP1, XRCC2, XRN4, XTH1, XTH10, XTH16, XTH29, XTH3, XTH30,
XTH31, XTH33, XTH4, XXT5, XYL4, XYP2, YAB5, YAK1, YLMG2, YSL6, YUC2, YUC5, YUC6, YY1, ZCF125, ZCF37, ZCW7, ZF1, ZF14, ZF2, ZFHD1, ZFP4, ZFP5, ZFP8, ZIF1,
ZIGA4, ZIP12, ZIP4, ZIP5, ZIP7, ZPR1, ZPR3, ZPR4, ZW18, ZW2
